ABHD16A (Homo sapiens): relations recorded in curated interaction databases

ABHD16A interacts with AGPAT3 (IntAct/BioGRID) [PMID 32296183]; AQP6 (IntAct/BioGRID) [PMID 32296183]; AQP7 (IntAct/BioGRID) [PMID 32296183]; ATP5MC3 (BIND/IntAct/BioGRID/HPRD) [PMID 14667819]; ATP5PF (IntAct/BioGRID) [PMID 32296183]; BRI3 (IntAct/BioGRID) [PMID 32296183]; BSCL2 (BioGRID) [PMID 33961781]; CBARP (IntAct/BioGRID) [PMID 32296183]; CIDEB (IntAct/BioGRID) [PMID 32296183]; CMTM5 (BioGRID) [PMID 33961781]; CREB3 (IntAct/BioGRID) [PMID 21516116, 31515488]; CRY1 (IntAct) [PMID 23133559]; CYP1A2 (IntAct/BioGRID) [PMID 32296183]; DIPK1A (BioGRID) [PMID 33961781]; DNAJC1 (BIND/IntAct/BioGRID/HPRD) [PMID 14667819]; DTX2 (IntAct/BioGRID) [PMID 21516116, 25416956, 31515488, 32296183]; EBP (IntAct/BioGRID) [PMID 32296183]; ERGIC3 (IntAct/BioGRID) [PMID 32296183]; FDPS (IntAct/BioGRID) [PMID 32296183]; FKBP7 (IntAct/BioGRID) [PMID 32296183]; GDAP1 (IntAct/BioGRID) [PMID 32296183]; GJA5 (IntAct/BioGRID) [PMID 32296183]; GOLT1A (IntAct/BioGRID) [PMID 32296183]; GORAB (IntAct/BioGRID) [PMID 32296183]; GPR152 (IntAct/BioGRID) [PMID 32296183].
ABHD16A interacts with GPRC5C (BIND/IntAct/BioGRID/HPRD) [PMID 14667819]; GYPC (IntAct/BioGRID) [PMID 32296183]; HM13 (BIND/IntAct/BioGRID/HPRD) [PMID 14667819]; HNRNPA1 (BIND/IntAct/HPRD) [PMID 14667819]; HSD17B13 (IntAct/BioGRID) [PMID 32296183]; HTR3C (IntAct/BioGRID) [PMID 26186194, 28514442, 33961781]; IFITM1 (BIND/IntAct/BioGRID/HPRD) [PMID 14667819]; IFITM3 (IntAct/BioGRID) [PMID 32296183]; IGHM (BioGRID) [PMID 33961781]; ITGAM (IntAct/BioGRID) [PMID 32296183]; KCNA2 (BioGRID) [PMID 33961781]; LTA (IntAct/BioGRID) [PMID 32296183]; MCOLN3 (IntAct/BioGRID) [PMID 26186194, 28514442, 33961781]; MLH1 (IntAct/BioGRID) [PMID 20706999]; MT-ND3 (BIND/HPRD) [PMID 14667819]; MT-ND4 (HPRD) [PMID 14667819]; MT-ND4L (BIND/IntAct) [PMID 14667819]; NXF1 (BioGRID) [PMID 22658674]; PERP (IntAct/BioGRID) [PMID 32296183]; PILRB (BIND/IntAct/HPRD) [PMID 14667819]; PKMYT1 (IntAct/BioGRID) [PMID 32296183]; POLE (IntAct/BioGRID) [PMID 32296183]; PRAF2 (IntAct/BioGRID) [PMID 32296183]; PTGS2 (HPRD) [PMID 14667819]; RAB43 (BioGRID) [PMID 33961781].
ABHD16A interacts with RETREG3 (IntAct/BioGRID) [PMID 25416956, 29892012, 32296183]; RHBDD2 (IntAct/BioGRID) [PMID 32296183]; RHBDL1 (IntAct/BioGRID) [PMID 32296183]; RICTOR (BioGRID) [PMID 17461779]; RIDA (HPRD) [PMID 14667819]; RNF4 (BioGRID) [PMID 29180619]; RNF5 (BIND/IntAct/BioGRID/HPRD) [PMID 14667819, 25416956, 32296183]; SAAL1 (BioGRID) [PMID 33961781]; SAFB (BIND/IntAct/BioGRID/HPRD) [PMID 14667819]; SCNN1D (IntAct/BioGRID) [PMID 28514442, 33961781]; SEC22B (IntAct/BioGRID) [PMID 32296183]; SERF1A (IntAct/BioGRID) [PMID 32296183]; SERF1B (IntAct/BioGRID) [PMID 32296183]; SLC10A1 (IntAct/BioGRID) [PMID 32296183]; SLC30A2 (IntAct/BioGRID) [PMID 32296183]; SLC31A2 (BioGRID) [PMID 33961781]; SLC7A8 (IntAct/BioGRID) [PMID 32296183]; SOX2 (IntAct) [PMID 34591642]; SPAG4 (IntAct/BioGRID) [PMID 32296183]; SPAG7 (BIND/IntAct/BioGRID) [PMID 14667819]; STMN4 (IntAct/BioGRID) [PMID 32296183]; STX1B (IntAct/BioGRID) [PMID 32296183]; TBC1D9 (IntAct/BioGRID) [PMID 28514442, 33961781]; TM4SF19 (IntAct/BioGRID) [PMID 32296183]; TMEM139 (IntAct/BioGRID) [PMID 32296183].
ABHD16A interacts with TMEM143 (IntAct/BioGRID) [PMID 32296183]; TMEM147 (BIND/IntAct/BioGRID/HPRD) [PMID 14667819, 32296183]; TMEM14B (IntAct/BioGRID) [PMID 32296183]; TMEM222 (BIND/IntAct/BioGRID/HPRD) [PMID 14667819]; TMEM237 (IntAct/BioGRID) [PMID 32296183]; TMEM31 (BioGRID) [PMID 32296183]; TMEM65 (IntAct/BioGRID) [PMID 32296183]; TRIM67 (BioGRID) [PMID 36215168]; TSPAN2 (IntAct/BioGRID) [PMID 32296183]; UNC93A (IntAct/BioGRID) [PMID 32296183]; UPF1 (BIND/IntAct/BioGRID/HPRD) [PMID 15231747]; VAMP5 (IntAct/BioGRID) [PMID 32296183]; VMA21 (IntAct/BioGRID) [PMID 32296183]; WBP1L (IntAct/BioGRID) [PMID 32296183].